# pyrimidine deoxyribonucleotides biosynthesis from CTP

Organism: Homo sapiens
Source: Harmonizome dataset HumanCyc Pathways
Set type: pathway
Association: protein-pathway associations from curated pathways
Measurement: association by literature curation

Genes (13):
NME7, NME1, NME6, RRM2, NME4, DTYMK, NME5, NTPCR, RRM1, NME3, RRM2B, DCTD, TYMS

Link: http://humancyc.org/HUMAN/NEW-IMAGE?type=PATHWAY&object=PWY-7210
